# negative regulation of cellular response to transforming growth factor beta stimulus

Organism: Bos taurus
Source: Gene Ontology annotations
Aspect: biological process
Evidence codes: IEA electronic annotation

Any process that stops, prevents or reduces the frequency, rate or extent of cellular response to transforming growth factor beta stimulus.

Genes annotated directly (1):
- IL4 (interleukin 4): involved in, IEA

Identifier: GO:1903845
Synonyms: down regulation of cellular response to TGF-beta stimulus; down regulation of cellular response to TGFbeta stimulus; down regulation of cellular response to transforming growth factor beta stimulus; down-regulation of cellular response to TGF-beta stimulus; down-regulation of cellular response to TGFbeta stimulus; down-regulation of cellular response to transforming growth factor beta stimulus
Parent terms: is a negative regulation of cellular response to growth factor stimulus; is a regulation of cellular response to transforming growth factor beta stimulus
Regulates: negatively regulates cellular response to transforming growth factor beta stimulus
